Organism: Mus musculus
Source: miEAA, GO Annotations indirect mature

microRNAs (5):
- mmu-miR-15a-5p
- mmu-miR-17-5p
- mmu-miR-223-3p
- mmu-miR-30e-5p
- mmu-miR-343

microRNA set: neurotransmitter receptor transport, postsynaptic endosome to lysosome (GO:0098943)
